Set: membrane fission (GO:0090148)
Species: Drosophila melanogaster
Database: FlyEnrichr library GO Biological Process GeneRIF Predicted zscore
Set type: genes predicted for the term from their co-expression with genes already linked to it

Genes (63):
AlaRS Bap170 bel bin3 Blm bsf Bub1 cmet cnk Dcr-1 del dos feo fray garz Ge-1 Hira Khc Klp10A l(3)mbt lqfR mei-41 mld mop msk
msps MTPAP mus101 Naa15-16 Nup154 Nup98-96 pcm pds5 pes Pi3K68D Pi3K92E PolG1 PolH POSH pps Prat Ranbp21 rig Rip11 rod scny sktl SMC1 Spc105R srl
step Su(z)12 Sym Top3alpha Trap1 trr Uba1 usp vig2 Wdr24 woc yata yem
